Set: MIB2
Species: Homo sapiens
Database: Harmonizome dataset Pathway Commons Protein-Protein Interactions
Description: mindbomb E3 ubiquitin protein ligase 2.  (NCBI Entrez Gene Database, 142678)
Link: http://www.ncbi.nlm.nih.gov/gene/142678
Set type: interacting protein
Association: protein-protein associations from low-throughput or high-throughput protein-protein interaction data
Measurement: association by data aggregation

Genes (64):
- H2AC14 (H2A clustered histone 14)
- H2AC4 (H2A clustered histone 4)
- HNRNPA2B1 (heterogeneous nuclear ribonucleoprotein A2/B1)
- AZI2 (5-azacytidine induced 2)
- HNRNPH1 (heterogeneous nuclear ribonucleoprotein H1)
- EDC4 (enhancer of mRNA decapping 4)
- DLL1 (delta like canonical Notch ligand 1)
- DLL4 (delta like canonical Notch ligand 4)
- ACTA1 (actin alpha 1, skeletal muscle)
- UBE2N (ubiquitin conjugating enzyme E2 N)
- NEFH (neurofilament heavy chain)
- H2BC5 (H2B clustered histone 5)
- H2BC12L (H2B clustered histone 12 like)
- MAP3K7 (mitogen-activated protein kinase kinase kinase 7)
- HNRNPH3 (heterogeneous nuclear ribonucleoprotein H3)
- H2BC12 (H2B clustered histone 12)
- H2AC19 (H2A clustered histone 19)
- BORCS7 (BLOC-1 related complex subunit 7)
- JAG2 (jagged canonical Notch ligand 2)
- UBC (ubiquitin C)
- GRIN2B (glutamate ionotropic receptor NMDA type subunit 2B)
- PIP (prolactin induced protein)
- HNRNPA1L2 (heterogeneous nuclear ribonucleoprotein A1 like 2)
- NOTCH1 (notch receptor 1)
- MIB1 (MIB E3 ubiquitin protein ligase 1)
- H2BC11 (H2B clustered histone 11)
- BLOC1S1 (biogenesis of lysosomal organelles complex 1 subunit 1)
- H2BC13 (H2B clustered histone 13)
- H2BC17 (H2B clustered histone 17)
- BORCS5 (BLOC-1 related complex subunit 5)
- H2BC18 (H2B clustered histone 18)
- DYNLL1 (dynein light chain LC8-type 1)
- UBA52 (ubiquitin A-52 residue ribosomal protein fusion product 1)
- H4C6 (H4 clustered histone 6)
- H2BC15 (H2B clustered histone 15)
- H2AJ (H2A.J histone)
- UBB (ubiquitin B)
- HNRNPA1 (heterogeneous nuclear ribonucleoprotein A1)
- H2BC14 (H2B clustered histone 14)
- NOTCH2 (notch receptor 2)
- FUS (FUS DNA/RNA binding protein)
- TBK1 (TANK binding kinase 1)
- HNRNPF (heterogeneous nuclear ribonucleoprotein F)
- H2BC9 (H2B clustered histone 9)
- H2AC25 (H2A clustered histone 25)
- JAG1 (jagged canonical Notch ligand 1)
- H2AC13 (H2A clustered histone 13)
- H2AC7 (H2A clustered histone 7)
- BCL10 (BCL10 immune signaling adaptor)
- H2BC3 (H2B clustered histone 3)
- UBE2U (ubiquitin conjugating enzyme E2 U)
- H2AC20 (H2A clustered histone 20)
- ACTC1 (actin alpha cardiac muscle 1)
- HNRNPAB (heterogeneous nuclear ribonucleoprotein A/B)
- H2BC1 (H2B clustered histone 1)
- H2BC7 (H2B clustered histone 7)
- H2AC12 (H2A clustered histone 12)
- H2BC21 (H2B clustered histone 21)
- RPS27A (ribosomal protein S27a)
- HNRNPH2 (heterogeneous nuclear ribonucleoprotein H2)
- IKBKG (inhibitor of nuclear factor kappa B kinase regulatory subunit gamma)
- H2AC6 (H2A clustered histone 6)
- RPL22 (ribosomal protein L22)
- H2BC26 (H2B clustered histone 26)
